Organism: Mus musculus
Source: Alliance of Genome Resources curated wild-type expression
Aspect: anatomical structure

Genes expressed here (457):
- Nras: (TS21, RNA in situ) PMID:15558479
- Barx2: (TS22, RNA in situ) PMID:15728386; (TS23, RNA in situ) PMID:21267068
- Odc1: (TS22, RNA in situ) PMID:14681479
- Pura: (TS22, RNA in situ) PMID:14681479
- Pbx4: (TS24, RNA in situ) PMID:11180952; (TS26, RNA in situ) PMID:11180952; 1 more
- Or52e19b (olfactory receptor family 52 subfamily E member 19B): (TS20, immunohistochemistry) PMID:26116001
- Lmbr1l: (TS28, knock-in reporter)
- Sema3d: (TS23, RNA in situ) PMID:21267068
- Plcd3: (TS22, RNA in situ) PMID:14681479
- Psip1: (TS28, immunohistochemistry) PMID:16980622
- Wnt4: (TS26, RT-PCR) PMID:25172430
- Mirlet7d: (TS27, RNA in situ) PMID:31653921; (TS24, RNA in situ) PMID:31653921
- Col2a1: (TS25, RNA in situ) PMID:11527931; (TS25, RNA in situ) PMID:9119111; 3 more
- Lef1: (TS20, RNA in situ) PMID:31638440
- Slurp1: (TS21, RT-PCR) PMID:26670825; (TS28, immunohistochemistry) PMID:26670825; 3 more
- Avil: (TS27, knock-in reporter) PMID:18160648
- Xbp1: (TS25, immunohistochemistry) PMID:21044701
- Fzd1: (TS28, knock-in reporter)
- Mdk: (TS21, RNA in situ) PMID:1689730
- Oat: (TS22, RNA in situ) PMID:14681479
- Apobec3: (TS22, RNA in situ) PMID:14681479
- Hoxc6 (homeobox C6): (TS26, RNA in situ) PMID:11180952; (TS27, RNA in situ) PMID:11180952; 1 more
- Spint2: (TS23, RNA in situ) PMID:21267068
- Rbm4: (TS22, RNA in situ) PMID:14681479
- Grk5: (TS28, knock-in reporter)
- Pde6d: (TS22, RNA in situ) PMID:14681479
- Smc4: (TS22, RNA in situ) PMID:14681479
- Ddit4l: (TS23, RNA in situ) PMID:21267068
- Pcyt2: (TS22, RNA in situ) PMID:14681479
- Myh7: (TS26, RT-PCR) PMID:25172430
- Col23a1: (TS28, RT-PCR) PMID:16728390
- Aqp1: (TS20, immunohistochemistry) PMID:17377981
- Pdgfrb: (TS23, immunohistochemistry) PMID:8011581
- Nr2f6: (TS22, RNA in situ) PMID:14681479
- Cerk: (TS28, RT-PCR) PMID:23142158
- Exo1: (TS23, RNA in situ) PMID:21267068
- Tars3: (TS22, RNA in situ) PMID:14681479
- Cdc42: (TS19, immunohistochemistry) PMID:17653061; (TS25, immunohistochemistry) PMID:17653061; 3 more
- Klf5: (TS28, RT-PCR) PMID:21600198; (TS24, RT-PCR) PMID:21600198; 3 more
- Dapl1: (TS28, western) PMID:28334846; (TS28, RT-PCR) PMID:28334846
- Aire: (TS22, RNA in situ) PMID:14681479
- Anpep: (TS22, RNA in situ) PMID:14681479
- Grb10: (TS21, RNA in situ) PMID:11180952; (TS24, RNA in situ) PMID:11180952; 1 more
- Cryzl1: (TS22, RNA in situ) PMID:14681479
- Dkk3: (TS22, RNA in situ) PMID:15053977; (TS20, RNA in situ) PMID:15053977
- Erg: (TS22, RNA in situ) PMID:14681479
- Rhob: (TS28, RT-PCR) PMID:17653061
- Tfap2a (transcription factor AP-2, alpha): (TS20, RNA in situ) PMID:1989904
- Serpinh1: (TS22, RNA in situ) PMID:30786278; (TS24, RNA in situ) PMID:30786278
- Art4 (ADP-ribosyltransferase 4): (TS22, RNA in situ) PMID:14681479
- Gzf1: (TS20, immunohistochemistry) PMID:28475863
- Mir206: (TS20, RNA in situ) PMID:27471470
- Il10rb (interleukin 10 receptor, beta): (TS22, RNA in situ) PMID:14681479
- Tcf12: (TS22, RNA in situ) PMID:14681479
- Ebf2: (TS26, RNA in situ) PMID:11180952; (TS24, RNA in situ) PMID:11180952
- Plec: (TS22, immunohistochemistry) PMID:38928066
- Lrp5: (TS22, RNA in situ) PMID:14681479
- Aff4: (TS22, RNA in situ) PMID:14681479
- Adarb2: (TS22, RNA in situ) PMID:14681479
- Vhl: (TS24, RNA in situ) PMID:8521303
- Pmel: (TS22, RNA in situ) PMID:14681479
- Acaca: (TS22, RNA in situ) PMID:14681479
- Acta2: (TS28, RT-PCR) PMID:21437200
- Notch1: (TS23, RNA in situ) PMID:21267068
- Ifit1: (TS22, RNA in situ) PMID:14681479
- Serpinf1: (TS27, RNA in situ) PMID:11180952; (TS26, RNA in situ) PMID:11180952; 3 more
- Ppp2r5c: (TS28, western) PMID:18432318; (TS28, RT-PCR) PMID:18432318; 1 more
- Gpr101: (TS22, RNA in situ) PMID:14681479
- Axin2: (TS20, RNA in situ) PMID:20122913
- Myh9: (TS23, RNA in situ) PMID:21267068
- Prdx1 (peroxiredoxin 1): (TS22, RNA in situ) PMID:14681479
- Pitx2: (TS22, RNA in situ) PMID:14681479; (TS20, immunohistochemistry) PMID:32034090; 2 more
- Pitx3: (TS22, RNA in situ) PMID:14681479
- Cpm: (TS23, RNA in situ) PMID:21267068
- Bmp6: (TS28, immunohistochemistry) PMID:8421061
- Ist1: (TS23, RNA in situ) PMID:21267068
- Pgam2 (phosphoglycerate mutase 2): (TS22, RNA in situ) PMID:14681479
- Entpd4: (TS22, RNA in situ) PMID:14681479
- Ano1: (TS22, RNA in situ) PMID:14681479
- Hs6st1: (TS22, RNA in situ) PMID:14681479
- Atp6v0a1: (TS22, RNA in situ) PMID:14681479
- Dach1: (TS20, immunohistochemistry) PMID:11238885; (TS28, RT-PCR) PMID:10502110
- Aadac: (TS22, RNA in situ) PMID:14681479
- Adamts9: (TS27, RNA in situ) PMID:27687499
- Uox: (TS22, RNA in situ) PMID:14681479
- Alx4: (TS22, RNA in situ) PMID:14681479
- Pla2g4e: (TS22, RNA in situ) PMID:14681479
- Tlr7: (TS20, immunohistochemistry) PMID:40521682; (TS22, immunohistochemistry) PMID:40521682
- Slc13a1: (TS22, RNA in situ) PMID:14681479
- Pafah1b2: (TS22, RNA in situ) PMID:14681479
- Galnt10: (TS24, RNA in situ) PMID:11159923
- Cbr1: (TS22, RNA in situ) PMID:14681479
- Hspd1: (TS20, RNA in situ) PMID:8974842; (TS22, RNA in situ) PMID:8974842; 1 more
- Pax6: (TS23, RNA in situ) PMID:7789273; (TS24, immunohistochemistry) PMID:8756438; 6 more
- Nfix: (TS22, RNA in situ) PMID:14681479
- Myh3: (TS26, RT-PCR) PMID:25172430
- Gja1: (TS22, RNA in situ) PMID:14681479
- Gmps: (TS22, RNA in situ) PMID:14681479
- Prc1: (TS22, RNA in situ) PMID:14681479
- Adar: (TS22, RNA in situ) PMID:14681479
- Mir27b: (TS20, RNA in situ) PMID:27471470
- Pfkl: (TS22, RNA in situ) PMID:14681479
- Tpi1: (TS22, RNA in situ) PMID:14681479
- Map3k1: (TS23, knock-in reporter) PMID:23201579
- Ptgs1: (TS22, RNA in situ) PMID:14681479; (TS23, RNA in situ) PMID:21267068
- Gch1 (GTP cyclohydrolase 1): (TS22, RNA in situ) PMID:14681479
- P3h3 (prolyl 3-hydroxylase 3): (TS20, RNA in situ) PMID:19652424
- Cd63: (TS24, RNA in situ) PMID:11180952; (TS21, RNA in situ) PMID:11180952; 1 more
- Tmem100: (TS23, RNA in situ) PMID:21267068
- E2f3: (TS22, RNA in situ) PMID:14681479
- Atp5f1a: (TS22, RNA in situ) PMID:14681479
- Cdh3: (TS22, RNA in situ) PMID:14681479
- Hdgf: (TS28, immunohistochemistry) PMID:18570251
- Prrx1: (TS22, RNA in situ) PMID:14681479
- Mylpf: (TS26, RT-PCR) PMID:25172430
- Sdc1: (TS23, immunohistochemistry) PMID:2015796
- Alx3: (TS22, RNA in situ) PMID:14681479
- Ostf1: (TS28, knock-in reporter) PMID:28936620
- Ppp2cb: (TS28, RT-PCR) PMID:18432318; (TS28, western) PMID:18432318
- E2f4 (E2F transcription factor 4): (TS22, RNA in situ) PMID:14681479
- Slc5a3: (TS22, RNA in situ) PMID:14681479
- Nek7: (TS22, RNA in situ) PMID:14681479
- Npr2: (TS22, RNA in situ) PMID:14681479
- Os9 (amplified in osteosarcoma): (TS22, RNA in situ) PMID:14681479
- Ppp1r3b: (TS23, RNA in situ) PMID:21267068
- Ccnd2: (TS22, RNA in situ) PMID:14681479
- Adcy8: (TS22, RNA in situ) PMID:14681479; (TS22, RNA in situ) PMID:17953485
- Galnt18: (TS22, RNA in situ) PMID:14681479
- Prodh2 (proline dehydrogenase (oxidase) 2): (TS22, RNA in situ) PMID:14681479
- Meis1: (TS23, RNA in situ) PMID:21267068
- Sparc: (TS27, RNA in situ) PMID:11180952; (TS26, RNA in situ) PMID:11180952; 2 more
- Actc1: (TS22, RNA in situ) PMID:14681479
- Cthrc1: (TS23, RNA in situ) PMID:21267068
- Loxl3: (TS26, immunohistochemistry) PMID:26307084
- Lats2: (TS28, knock-in reporter)
- Tmprss13: (TS28, knock-in reporter)
- Pde4dip (phosphodiesterase 4D interacting protein (myomegalin)): (TS22, RNA in situ) PMID:14681479
- Bco1: (TS22, RNA in situ) PMID:14681479
- Mtmr1: (TS28, knock-in reporter)
- Pde9a: (TS22, RNA in situ) PMID:14681479
- Dkk1: (TS22, RNA in situ) PMID:15053977; (TS20, RNA in situ) PMID:15053977
- Ltk: (TS26, RNA in situ) PMID:11180952; (TS27, RNA in situ) PMID:11180952; 2 more
- Gli1: (TS20, RNA in situ) PMID:31638440
- Zbtb7b (zinc finger and BTB domain containing 7B): (TS23, RNA in situ) PMID:21267068
- Ppp2r1a: (TS28, RT-PCR) PMID:18432318; (TS23, immunohistochemistry) PMID:18432318; 1 more
- Begain: (TS23, RNA in situ) PMID:21267068
- Snai2: (TS24, RNA in situ) PMID:30786278
- Cdh4: (TS22, RNA in situ) PMID:14681479
- Nme2: (TS22, RNA in situ) PMID:14681479
- Rps9: (TS26, RT-PCR) PMID:25172430
- Pttg1ip: (TS22, RNA in situ) PMID:14681479
- Col9a1: (TS25, RNA in situ) PMID:11527931
- Col24a1: (TS28, RT-PCR) PMID:12874293; (TS23, RNA in situ) PMID:12874293
- Elk3: (TS22, RNA in situ) PMID:14681479
- Arhgef25: (TS28, western) PMID:21663592
- Tm7sf3: (TS22, RNA in situ) PMID:14681479
- Atp6v1a: (TS22, RNA in situ) PMID:14681479
- Frem3: (TS22, immunohistochemistry) PMID:17251066
- Yap1: (TS21, immunohistochemistry) PMID:27616714
- Ppp2r2a (protein phosphatase 2, regulatory subunit B, alpha): (TS23, immunohistochemistry) PMID:18432318; (TS28, western) PMID:18432318; 1 more
- Chst15: (TS22, RNA in situ) PMID:14681479
- Tacr1: (TS22, RNA in situ) PMID:14681479
- Atp5mc3: (TS22, RNA in situ) PMID:14681479
- Foxc2: (TS23, RNA in situ) PMID:21267068
- Npnt: (TS22, RNA in situ) PMID:38246333; (TS22, immunohistochemistry) PMID:38246333
- Prim2 (DNA primase, p58 subunit): (TS22, RNA in situ) PMID:14681479
- Fgfrl1: (TS26, RT-PCR) PMID:25172430
- Tnmd: (TS28, RT-PCR) PMID:12714610
- Pnp: (TS22, RNA in situ) PMID:14681479
- Mcm5: (TS22, RNA in situ) PMID:14681479
- Vim: (TS22, RNA in situ) PMID:14681479
- Ctsl: (TS22, RNA in situ) PMID:14681479
- Tgfbr1: (TS28, knock-in reporter)
- Trps1: (TS23, RNA in situ) PMID:21267068
- Slc25a21: (TS28, RT-PCR) PMID:19825180
- Sgo1: (TS28, immunohistochemistry) PMID:28465207
- Fras1: (TS22, immunohistochemistry) PMID:17251066
- Tcf4: (TS22, RNA in situ) PMID:14681479
- Ppp2ca: (TS28, RT-PCR) PMID:18432318; (TS28, western) PMID:18432318
- F11r (F11 receptor): (TS28, RT-PCR) PMID:17118692
- Cyp1b1: (TS27, immunohistochemistry) PMID:17325023
- Tfap2b: (TS24, RNA in situ) PMID:30786278; (TS22, RNA in situ) PMID:30786278; 1 more
- Jam3: (TS28, RT-PCR) PMID:17118692
- Ywhag: (TS22, RNA in situ) PMID:14681479
- Polk: (TS28, RNA in situ) PMID:12509270
- Adam11: (TS28, RNA in situ) PMID:12088751
- Nkx2-6 (NK2 homeobox 6): (TS26, RNA in situ) PMID:11180952; (TS27, RNA in situ) PMID:11180952; 1 more
- Acat2: (TS22, RNA in situ) PMID:14681479
- Bdnf: (TS22, RNA in situ) PMID:17953485; (TS22, RNA in situ) PMID:14681479
- Itsn1: (TS22, RNA in situ) PMID:14681479
- Arg2: (TS22, RNA in situ) PMID:14681479
- Cbfa2t2: (TS22, RNA in situ) PMID:14681479
- Plcd1: (TS22, RNA in situ) PMID:14681479
- Atp6v1h: (TS22, RNA in situ) PMID:14681479
- Acly: (TS22, RNA in situ) PMID:14681479
- Adgre5: (TS28, knock-in reporter)
- Edn1: (TS20, RNA in situ) PMID:8575440; (TS21, RNA in situ) PMID:8575440
- Bambi: (TS22, RNA in situ) PMID:14681479
- Flot1: (TS22, RNA in situ) PMID:14681479
- Hagh: (TS22, RNA in situ) PMID:14681479
- Pnn: (TS28, RT-PCR) PMID:19892877
- Fgfr1: (TS22, RNA in situ) PMID:14681479
- Rara: (TS20, RNA in situ) PMID:9240560
- Vdr: (TS22, RNA in situ) PMID:14681479
- Acad9 (acyl-Coenzyme A dehydrogenase family, member 9): (TS22, RNA in situ) PMID:14681479
- Wnt6: (TS23, RNA in situ) PMID:21267068
- Mapkapk2: (TS28, knock-in reporter)
- Egr1: (TS22, RNA in situ) PMID:30786278
- Celsr2: (TS28, knock-in reporter)
- Ptch1: (TS20, RNA in situ) PMID:31638440
- Cndp1 (carnosine dipeptidase 1): (TS22, RNA in situ) PMID:14681479
- Ogdh: (TS22, RNA in situ) PMID:14681479
- Lrig1: (TS22, RNA in situ) PMID:14681479
- Gstm5: (TS22, RNA in situ) PMID:14681479
- Ndufa10: (TS22, RNA in situ) PMID:14681479
- Gmppb: (TS22, RNA in situ) PMID:14681479
- Cyp39a1: (TS22, RNA in situ) PMID:14681479
- Fgf2: (TS22, RNA in situ) PMID:14681479
- Twist1: (TS22, RNA in situ) PMID:11180952; (TS20, RNA in situ) PMID:11180952; 4 more
- Tgfbr2: (TS21, RNA in situ) PMID:8541216
- Aprt: (TS22, RNA in situ) PMID:14681479
- Hras: (TS21, RNA in situ) PMID:15558479
- Aqp5: (TS28, RT-PCR) PMID:19892877
- Slc7a8: (TS28, knock-in reporter)
- Aldh7a1: (TS22, RNA in situ) PMID:14681479
- Gnpnat1: (TS22, RNA in situ) PMID:14681479
- Dld: (TS22, RNA in situ) PMID:14681479
- Lancl1: (TS22, RNA in situ) PMID:14681479
- Ppm1g: (TS28, knock-in reporter)
- Wnt8a: (TS20, RNA in situ) PMID:15053977
- Cyp4f13: (TS22, RNA in situ) PMID:14681479
- Edaradd: (TS23, RNA in situ) PMID:21267068
- Bcat2: (TS22, RNA in situ) PMID:14681479
- Gsk3b: (TS28, knock-in reporter)
- Wnt5b: (TS20, RNA in situ) PMID:15053977
- Myl1: (TS26, RT-PCR) PMID:25172430
- Adgrb2: (TS28, knock-in reporter)
- Eno1: (TS22, RNA in situ) PMID:14681479
- Foxm1: (TS22, RNA in situ) PMID:14681479
- Sox4: (TS22, RNA in situ) PMID:14681479
- Btg3 (BTG anti-proliferation factor 3): (TS22, RNA in situ) PMID:14681479
- Pofut2: (TS22, RNA in situ) PMID:14681479; (TS27, RNA in situ) PMID:27687499; 2 more
- Stat3: (TS26, RNA in situ) PMID:11180952; (TS24, RNA in situ) PMID:11180952; 2 more
- Plxna3 (plexin A3): (TS22, RNA in situ) PMID:14681479
- Adamts5: (TS28, knock-in reporter)
- Slu7: (TS28, RNA in situ) PMID:17804646
- Got2: (TS22, RNA in situ) PMID:14681479
- Hspa8: (TS22, RNA in situ) PMID:8974842; (TS24, RNA in situ) PMID:8974842; 2 more
- Fst: (TS23, RNA in situ) PMID:21267068
- Calcb: (TS22, RNA in situ) PMID:14681479
- Optn: (TS28, northern) PMID:16569640
- Cad: (TS22, RNA in situ) PMID:14681479
- Ski: (TS22, RNA in situ) PMID:30786278; (TS24, RNA in situ) PMID:30786278
- Hmgn3: (TS28, RT-PCR) PMID:18502697; (TS27, immunohistochemistry) PMID:18502697; 1 more
- Col6a1: (TS24, immunohistochemistry) PMID:8853993; (TS26, RNA in situ) PMID:11180952; 1 more
- Gys1: (TS22, RNA in situ) PMID:14681479
- Tgif2: (TS23, RNA in situ) PMID:21267068
- Epha7: (TS22, RNA in situ) PMID:14681479
- Fkbp3: (TS22, RNA in situ) PMID:14681479
- Txnip: (TS22, RNA in situ) PMID:14681479
- Acot2: (TS22, RNA in situ) PMID:14681479
- Suclg2: (TS22, RNA in situ) PMID:14681479
- Ak3: (TS22, RNA in situ) PMID:14681479
- Neurog1: (TS22, RNA in situ) PMID:17953485; (TS22, RNA in situ) PMID:14681479
- Emilin1: (TS21, RNA in situ) PMID:12475644
- Eya1: (TS24, RNA in situ) PMID:9006082
- Wnk1: (TS22, RNA in situ) PMID:14681479
- Map4k3: (TS22, RNA in situ) PMID:14681479
- Col6a2: (TS26, RNA in situ) PMID:11180952; (TS21, RNA in situ) PMID:11180952; 3 more
- Klf6: (TS23, RNA in situ) PMID:15557439; (TS20, immunohistochemistry) PMID:15557439; 1 more
- Rarb: (TS20, RNA in situ) PMID:9240560
- Itgb4: (TS22, RNA in situ) PMID:9013328
- Krt4: (TS28, immunohistochemistry) PMID:7531631; (TS26, immunohistochemistry) PMID:7531631; 1 more
- Dtd1: (TS22, RNA in situ) PMID:14681479
- Tmem176b: (TS22, RNA in situ) PMID:14681479
- Psat1: (TS22, RNA in situ) PMID:14681479
- Cask: (TS22, RNA in situ) PMID:14681479
- Rhoa: (TS28, RT-PCR) PMID:17653061; (TS19, immunohistochemistry) PMID:17653061; 3 more
- Abcc4: (TS22, RNA in situ) PMID:14681479
- Col1a1: (TS26, RNA in situ) PMID:11180952; (TS22, RNA in situ) PMID:11180952; 2 more
- Slc38a10: (TS22, RNA in situ) PMID:14681479
- Wnt5a: (TS20, RNA in situ) PMID:15053977
- Frem1: (TS22, immunohistochemistry) PMID:17251066
- Col1a2 (collagen, type I, alpha 2): (TS22, RNA in situ) PMID:11180952; (TS28, RT-PCR) PMID:12874293; 5 more
- Krt10: (TS28, RT-PCR) PMID:19892877
- Ehhadh: (TS22, RNA in situ) PMID:14681479
- Eepd1: (TS21, RNA in situ) PMID:16139508
- Ppm1l: (TS23, RNA in situ) PMID:21267068
- Dct: (TS22, RNA in situ) PMID:14681479
- Glul (glutamate-ammonia ligase): (TS22, RNA in situ) PMID:14681479
- Egfr: (TS24, RNA in situ) PMID:8877107; (TS23, RNA in situ) PMID:8877107
- Col5a1: (TS28, RT-PCR) PMID:12874293; (TS28, RT-PCR) PMID:16728390; 1 more
- Gad1: (TS24, immunohistochemistry) PMID:17969168
- Rarg: (TS20, RNA in situ) PMID:9240560
- Zfand5: (TS22, RNA in situ) PMID:14681479
- Zeb1: (TS24, immunohistochemistry) PMID:18192284
- Plxna1: (TS24, immunohistochemistry) PMID:21075075
- Creb3l1: (TS24, RNA in situ) PMID:30786278; (TS22, RNA in situ) PMID:30786278
- Hmgn2 (high mobility group nucleosomal binding domain 2): (TS28, RT-PCR) PMID:18502697; (TS27, RT-PCR) PMID:18502697; 1 more
- Fyn: (TS22, RNA in situ) PMID:14681479
- Wnt8b: (TS20, RNA in situ) PMID:15053977
- Krt12: (TS28, RT-PCR) PMID:19892877; (TS21, RNA in situ) PMID:11025204; 6 more
- Foxc1: (TS19, knock-in reporter) PMID:10395790; (TS24, knock-in reporter) PMID:10395790; 5 more
- Kif5b: (TS22, RNA in situ) PMID:14681479
- Slc7a14: (TS28, RT-PCR) PMID:24670872
- Wnt7a: (TS20, RNA in situ) PMID:15053977
- Cnn2: (TS24, RNA in situ) PMID:11180952; (TS22, RNA in situ) PMID:11180952; 2 more
- Vangl2: (TS24, immunohistochemistry) PMID:16962386
- Nfia (nuclear factor I/A): (TS22, RNA in situ) PMID:14681479
- Cdh6 (cadherin 6): (TS22, RNA in situ) PMID:14681479
- Atp6v1b1: (TS23, RNA in situ) PMID:21267068
- Phgdh: (TS22, RNA in situ) PMID:14681479
- Spast: (TS22, RNA in situ) PMID:14681479
- Esrra (estrogen related receptor, alpha): (TS28, knock-in reporter)
- Me3: (TS22, RNA in situ) PMID:14681479
- Kras: (TS21, RNA in situ) PMID:15558479
- Stam2: (TS23, RNA in situ) PMID:21267068
- Dlx5: (TS22, RNA in situ) PMID:14681479
- Insl3: (TS26, RNA in situ) PMID:11180952; (TS27, RNA in situ) PMID:11180952; 2 more
- Irx1: (TS22, RNA in situ) PMID:14681479
- Col12a1: (TS20, immunohistochemistry) PMID:8334298; (TS24, immunohistochemistry) PMID:8334298
- Col6a3: (TS21, RNA in situ) PMID:11180952; (TS22, RNA in situ) PMID:11180952; 2 more
- Gabbr1: (TS28, knock-in reporter)
- Myl3: (TS26, RT-PCR) PMID:25172430
- Kpna2: (TS22, RNA in situ) PMID:14681479
- Fgf14: (TS22, RNA in situ) PMID:14681479; (TS22, RNA in situ) PMID:17953485
- Pou3f1: (TS22, RNA in situ) PMID:14681479
- Ldha: (TS22, RNA in situ) PMID:14681479
- Sod1: (TS25, RNA in situ) PMID:17786570
- Mis18a: (TS22, RNA in situ) PMID:14681479
- Man1a2: (TS22, RNA in situ) PMID:14681479
- Ece1: (TS23, RNA in situ) PMID:21267068
- Dicer1: (TS28, RT-PCR) PMID:19681134
- Ppp1ca: (TS28, RT-PCR) PMID:18432318; (TS28, western) PMID:18432318
- Abcf2: (TS22, RNA in situ) PMID:14681479
- Ptprm: (TS22, RNA in situ) PMID:14681479
- Adipor2: (TS28, knock-in reporter)
- Prickle1: (TS20, RNA in situ) PMID:14516664
- Gad2 (glutamic acid decarboxylase 2): (TS22, RNA in situ) PMID:14681479; (TS22, RNA in situ) PMID:17953485
- Nudt21: (TS22, RNA in situ) PMID:14681479
- Pbk: (TS22, RNA in situ) PMID:14681479
- Tmtc2: (TS23, RNA in situ) PMID:21267068
- Ldb3: (TS22, RNA in situ) PMID:14681479
- Acad8: (TS22, RNA in situ) PMID:14681479
- Fgf9: (TS22, RNA in situ) PMID:14681479
- Camk2g: (TS22, RNA in situ) PMID:14681479
- Capn7: (TS28, knock-in reporter)
- Copg1: (TS22, RNA in situ) PMID:14681479
- Srebf1: (TS22, RNA in situ) PMID:14681479
- Cd81: (TS22, RNA in situ) PMID:14681479
- Fgf1: (TS22, RNA in situ) PMID:14681479
- Crim1: (TS23, RNA in situ) PMID:10842084
- P3h4: (TS22, RNA in situ) PMID:14681479
- Dlst: (TS22, RNA in situ) PMID:14681479
- H2-Oa (histocompatibility 2, O region alpha locus): (TS23, RNA in situ) PMID:21267068
- Krt14: (TS27, immunohistochemistry) PMID:7531631; (TS23, immunohistochemistry) PMID:7531631; 4 more
- Dusp6: (TS23, RNA in situ) PMID:21267068
- Igfbp2: (TS22, RNA in situ) PMID:11180952; (TS26, RNA in situ) PMID:11180952; 2 more
- Impa1: (TS22, RNA in situ) PMID:14681479
- Smpx: (TS22, RNA in situ) PMID:14681479
- Mars1: (TS22, RNA in situ) PMID:14681479
- Fgfr2: (TS22, RNA in situ) PMID:14681479
- Slc27a3: (TS22, RNA in situ) PMID:14681479
- Tbx2: (TS22, RNA in situ) PMID:11726608
- Ltbp2: (TS28, immunohistochemistry) PMID:19361779
- Jam2: (TS28, RT-PCR) PMID:17118692
- Arhgap5: (TS22, RNA in situ) PMID:17953485; (TS22, RNA in situ) PMID:14681479
- Slc7a11: (TS28, RT-PCR) PMID:31396687; (TS28, western) PMID:31396687
- Hsp90aa1: (TS20, RNA in situ) PMID:8974842; (TS21, RNA in situ) PMID:8974842; 1 more
- Hsp90ab1: (TS22, RNA in situ) PMID:8974842; (TS20, RNA in situ) PMID:8974842; 1 more
- Taf1d: (TS22, RNA in situ) PMID:14681479
- Cdh2: (TS22, RNA in situ) PMID:14681479; (TS23, RNA in situ) PMID:12126948
- Mapk13 (mitogen-activated protein kinase 13): (TS23, RNA in situ) PMID:21267068
- Tkt: (TS22, RNA in situ) PMID:14681479; (TS28, northern) PMID:8969223; 1 more
- G3bp1: (TS22, RNA in situ) PMID:14681479
- Kcnj6: (TS22, RNA in situ) PMID:14681479; (TS22, RNA in situ) PMID:17953485
- Ide: (TS22, RNA in situ) PMID:14681479
- Cldn8 (claudin 8): (TS22, RNA in situ) PMID:14681479
- Runx2: (TS22, RNA in situ) PMID:14681479
- Slc22a17: (TS22, RNA in situ) PMID:14681479
- Ppp2r2b: (TS28, RT-PCR) PMID:18432318; (TS23, immunohistochemistry) PMID:18432318; 1 more
- Wif1: (TS22, RNA in situ) PMID:14681479
- Bckdha: (TS22, RNA in situ) PMID:14681479
- Cd248: (TS22, knock-in reporter) PMID:21402174
- Frem2: (TS22, immunohistochemistry) PMID:17251066
- Frk: (TS23, RNA in situ) PMID:21267068
- Hmgn1: (TS22, RNA in situ) PMID:14681479; (TS28, RT-PCR) PMID:18502697; 1 more
- Matn4: (TS27, immunohistochemistry) PMID:11279097
- Mupc: (TS22, RNA in situ) PMID:14681479
- Pitx1: (TS23, RNA in situ) PMID:21267068
- Pde1a: (TS22, RNA in situ) PMID:14681479
- Fbln2 (fibulin 2): (TS22, RNA in situ) PMID:30786278; (TS24, RNA in situ) PMID:30786278
- Arg1: (TS22, RNA in situ) PMID:14681479
- Aspa: (TS23, RNA in situ) PMID:21267068
- Mta1: (TS24, RNA in situ) PMID:30786278; (TS22, RNA in situ) PMID:30786278
- Adcy2: (TS22, RNA in situ) PMID:14681479
- Tmeff1: (TS22, RNA in situ) PMID:14681479
- Cd38: (TS22, RNA in situ) PMID:14681479
- Rmdn3: (TS24, immunohistochemistry) PMID:18084773; (TS28, immunohistochemistry) PMID:18084773; 3 more
- Bmp7: (TS19, RNA in situ) PMID:9056639
- Gpx8: (TS22, RNA in situ) PMID:14681479
- B3glct: (TS19, RNA in situ) PMID:27687499; (TS20, RNA in situ) PMID:27687499; 1 more
- Phlda1: (TS23, RNA in situ) PMID:21267068
- Tnrc6a: (TS22, RNA in situ) PMID:14681479
- Mdh1: (TS22, RNA in situ) PMID:14681479
- Cdc14a: (TS22, RNA in situ) PMID:14681479
- Efna5: (TS22, RNA in situ) PMID:14681479
- Cd44: (TS27, immunohistochemistry) PMID:19853364
- Ces2g: (TS22, RNA in situ) PMID:14681479
- Map2k3: (TS22, RNA in situ) PMID:14681479
- Capn10: (TS19, immunohistochemistry) PMID:12634108
- Cerkl: (TS28, RT-PCR) PMID:23142158
- Sdhc: (TS22, RNA in situ) PMID:14681479
- Dkk2: (TS19, RNA in situ) PMID:10495270; (TS20, RNA in situ) PMID:15053977; 2 more
- Adamts18: (TS28, RT-PCR) PMID:27638769
- Ccn1: (TS22, RNA in situ) PMID:14681479
- Wnt7b: (TS20, RNA in situ) PMID:15053977; (TS23, RNA in situ) PMID:21267068
- Nefm: (TS20, immunohistochemistry) PMID:9331345
- Dbt: (TS22, RNA in situ) PMID:14681479
- Rax: (TS22, RNA in situ) PMID:14681479; (TS22, RNA in situ) PMID:17953485
- Pklr: (TS22, RNA in situ) PMID:14681479
- Acsl1: (TS22, RNA in situ) PMID:14681479
- Pou3f2: (TS22, RNA in situ) PMID:14681479
- Amelx: (TS21, immunohistochemistry) PMID:19097165; (TS20, immunohistochemistry) PMID:19097165; 1 more
- Crabp2 (cellular retinoic acid binding protein II): (TS23, RNA in situ) PMID:21267068
- Map3k12: (TS22, RNA in situ) PMID:14681479
- Col18a1 (collagen, type XVIII, alpha 1): (TS23, RNA in situ) PMID:21267068
- Myh8: (TS26, RT-PCR) PMID:25172430
- Cpt2: (TS22, RNA in situ) PMID:14681479
- Cited2: (TS22, RNA in situ) PMID:14681479
- Slc4a2: (TS23, RNA in situ) PMID:21267068
- Ca15: (TS22, RNA in situ) PMID:17626619; (TS22, RNA in situ) PMID:14681479
- Bmi1: (TS22, RNA in situ) PMID:14681479
- Ror1: (TS22, RNA in situ) PMID:14681479
- Uchl1: (TS22, RNA in situ) PMID:14681479
- Ppp1cb: (TS28, western) PMID:18432318; (TS28, RT-PCR) PMID:18432318
- Zfhx3: (TS23, RNA in situ) PMID:21267068
- Tgfbi: (TS25, RNA in situ) PMID:10913330
- Pdgfa: (TS22, knock-in reporter) PMID:25166724
- Myl2: (TS26, RT-PCR) PMID:25172430
- Atp1a1: (TS22, RNA in situ) PMID:14681479
- Tenm3: (TS22, RNA in situ) PMID:14681479
- Slc19a1: (TS22, RNA in situ) PMID:14681479
- Fzd7: (TS22, RNA in situ) PMID:14681479; (TS20, RNA in situ) PMID:15226823
- Ahcy: (TS22, RNA in situ) PMID:14681479
- Slc44a1 (solute carrier family 44, member 1): (TS23, RNA in situ) PMID:21267068
- Sgk3: (TS22, RNA in situ) PMID:14681479
- Foxl1 (forkhead box L1): (TS22, RNA in situ) PMID:14681479
- Pomgnt2: (TS22, RNA in situ) PMID:22958903
- Npr3: (TS23, RNA in situ) PMID:21267068
- Acaa2: (TS22, RNA in situ) PMID:14681479
- Rac1: (TS19, immunohistochemistry) PMID:17653061; (TS22, immunohistochemistry) PMID:17653061; 3 more
- Slc3a2: (TS28, RT-PCR) PMID:31396687; (TS28, western) PMID:31396687
- Ndufs2: (TS22, RNA in situ) PMID:14681479
- Ppp2r1b: (TS23, immunohistochemistry) PMID:18432318; (TS28, western) PMID:18432318; 1 more
- Parva: (TS22, RNA in situ) PMID:14681479
- Gcnt1: (TS22, RNA in situ) PMID:14681479

Further genes annotated to more specific terms (171):
Fndc1, Abtb1, Nherf1, Vsnl1, Dsc2, Edar, Meis2, Mir204, Chd7, Ca12, Sdc4, Six3, Cxcl14, Limk1, Lum, Col15a1, Anxa8, Cdh1, Shtn1, Eda, Krt5, Col17a1, Ctnnb1, Reep2, Opa3,
Prxl2a, Capn2, Mfge8, Cd164, Col4a1, Lrp4, Nr2f2, Perp, Ppp1r1a, Pdgfc, Capg, Alcam, Tubg1, Bsg, 2900026A02Rik, Ppp1r13l, Mllt3, Gabrg2, Acvr1, Hes1, Tubg2, Sybu, Mir450b, Cend1, Psmd12,
Snx5, Nrp1, Itga3, Elf3, Jup, Kdm5a, Hspg2, Col27a1, Lama1, Grhl1, Nav1, Foxo1, Itga5, Ripk4, Dstn, Pfn2, Aldh1a3, Mki67, Ddx5, Adamts10, Dner, Nnat, Itga9, Cdkn2a, Gpsm2,
Ccn5, Syt1, Nes, Esrp2, Ndfip2, Spred2, Cldn4, Fam110d, Runx1, Dhrs3, Krt15, Lamb1, Ift74, Msx2, Sema3a, Jag2, Mfn2, Bspry, Usp9x, Tjp1, Epcam, Dag1, Nr3c1, Myoc, Arf4,
Col11a1, Naa15, Mmp2, Ezr, Tgfa, Runx3, Ccn2, Ift88, Podn, Firre, Ofcc1, Tacstd2, Hmga2, Grhl2, Emp1, Lypd3, Trim29, Stxbp2, Hip1r, Tpd52, Zcchc18, Mtcl1, Krt18, Ndrg1, Rassf9,
Col8a2, Syngr3, Lgals3, Gtf2ird1, Rapgef5, Fn1, Osr2, Afdn, Ralgps2, Col8a1, Pou6f2, Plekhg3, Tsc22d1, Itga2, Cdcp1, Dock7, Tff3, Mir184, Usp8, Arxes1, Gpm6a, Sp1, Krt16, Lama5, Mtmr7,
Nefl, Adamtsl4, Otx1, Slc16a1, Tbc1d8, Syt13, Bmerb1, Krt13, Cyp26a1, Kcnk1, F3, Mycn, Ndn, Elf1, Nf2, Alk, Dsg2, Inka1, Apc, Nrn1, S100a6

Structure: cornea
Identifier: EMAPA:17161
Parent terms: part of eye; part of eye anterior segment
Child terms with annotated genes: cornea epithelium (193); cornea stroma (82); Descemet's membrane (5); cornea endothelium (43)
